Kinase: TRPM7 (transient receptor potential cation channel subfamily M member 7)
Organism: Homo sapiens
Source: KEA3, PTMsigDB library
Content: substrates from PTMsigDB

Substrates (5):
- TRPM7 (transient receptor potential cation channel subfamily M member 7)
- ANXA1 (annexin A1)
- MYH9 (myosin heavy chain 9)
- TMOD1 (tropomodulin 1)
- EEF2K (eukaryotic elongation factor 2 kinase)
